GLIS1 (Homo sapiens): relations recorded in curated interaction databases

GLIS1 interacts with ARNT (BioGRID) [PMID 28205554]; BMI1 (IntAct/BioGRID) [PMID 34316702]; CDK6 (BioGRID) [PMID 28205554]; CDKN2A (BioGRID) [PMID 28205554]; GLIS2 (BioGRID) [PMID 28205554]; HNRNPL (BioGRID) [PMID 28611215]; LATS2 (BioGRID) [PMID 28205554]; MYC (BioGRID) [PMID 28205554]; NFIC (BioGRID) [PMID 28205554]; RELA (BioGRID) [PMID 28205554]; SOX3 (BioGRID) [PMID 28205554]; SPRR1A (IntAct/BioGRID) [PMID 32296183]; TCF3 (BioGRID) [PMID 28205554]; TEAD2 (BioGRID) [PMID 28205554]; ZDHHC23 (IntAct/BioGRID) [PMID 32296183].